presynapse organization
Canis lupus familiaris, Gene Ontology annotations

A process that is carried out at the cellular level which results in the assembly, arrangement of constituent parts, or disassembly of a presynapse.

Identifier: GO:0099172
Synonyms: presynapse development; presynapse organisation
Parent terms: is a cellular component organization; part of synapse organization
Child terms with annotated genes: terminal button organization (1); presynapse assembly (9); presynaptic cytoskeleton organization (2)
Aspect: biological process
Evidence codes: IEA electronic annotation

Genes annotated directly (1):
- C5AR1 (complement C5a receptor 1): involved in, IEA

Further genes annotated to more specific terms (11):
- DVL1 (dishevelled segment polarity protein 1)
- PTPRD (protein tyrosine phosphatase receptor type D)
- LRP4 (LDL receptor related protein 4)
- TLN2 (talin 2)
- CAP2 (cyclase associated actin cytoskeleton regulatory protein 2)
- A0A8I3PXP0
- BSN (bassoon presynaptic cytomatrix protein)
- NLGN2 (neuroligin 2)
- PCLO (piccolo presynaptic cytomatrix protein)
- CADM1 (cell adhesion molecule 1)
- NLGN1 (neuroligin 1)
